# Senior-Loken syndrome 7

Organism: Homo sapiens
Source: Alliance of Genome Resources disease annotations
Evidence codes: IAGP association of genotype and phenotype

A Senior-Loken syndrome that has material basis in homozygous or compound heterozygous mutation in the SDCCAG8 gene on chromosome 1q43.

Associated genes (1):
- SDCCAG8 (SHH signaling and ciliogenesis regulator SDCCAG8): implicated, IAGP

Identifier: DOID:0061281
Synonyms: SLSN7
Parent terms: is a Senior-Loken syndrome; is a retinal degeneration
